# Progressive hearing impairment

Organism: Homo sapiens
Source: DisGeNET, all sources
Class: Finding

Score 0.1 to 0.3 (14):
- DIAPH1 (diaphanous related formin 1)
- SERPINB6 (serpin family B member 6)
- PEX11B (peroxisomal biogenesis factor 11 beta)
- DMXL2 (Dmx like 2)
- LARS2 (leucyl-tRNA synthetase 2, mitochondrial)
- ABHD12 (abhydrolase domain containing 12, lysophospholipase)
- MYO3A (myosin IIIA)
- CHD7 (chromodomain helicase DNA binding protein 7)
- BDP1 (BDP1 general transcription factor IIIB subunit)
- TBC1D24 (TBC1 domain family member 24)
- SLC52A2 (solute carrier family 52 member 2)
- SLC52A3 (solute carrier family 52 member 3)
- SP7 (Sp7 transcription factor)
- MIR96 (microRNA 96)

UMLS: C1842138
